Recurrent tumor
Homo sapiens, Enrichr library DisGeNET

Set type: genes associated with a disease
Resource: https://www.disgenet.org

Genes (346):
SEPTIN9, ABCB6, ACKR3, ADAMTS6, ADAMTS8, ADRA1A, ADRA2B, AFP, AKR1B10, AKR1C1, AKT1, ANXA10, ANXA11, APC, APCS, AQP5, AR, ASPH, ATM, B3GNT3, BARX2, BCL2, BCL6, BMAL1, BMI1,
BPIFA1, BRAF, BRCA1, BRCA2, BRS3, BSG, CALCA, CANX, CASP3, CAV1, CCK, CCL2, CCR6, CD24, CD274, CD44, CDC73, CDH13, CDH17, CDK1, CDK2, CDKN1B, CDKN2A, CDKN3, CEACAM3,
CEACAM5, CEACAM6, CEACAM7, CENPE, CEP55, CERK, CIAPIN1, CIB1, CIRBP, CISH, CLU, COL18A1, COL2A1, CPE, CPSF2, CRIPTO, CSF1R, CTAG1A, CTAG1B, CTSL, CXCL5, CXCL8, CXCR6, CYP1A2, CYP1B1,
CYP2D6, DAG1, DCC, DMBT1, DPYD, E2F1, ECM1, EDNRA, EDNRB, EGF, EGFR, EIF5A2, EPHB1, ERBB2, ERG, ESR1, ETS2, EZH2, F2R, FANCD2, FBXW7, FGF13, FGF2, FGF3, FGFR2,
FGFR3, FGR, FOXM1, FSCN1, FUT4, GABPA, GADD45A, GATA3, GDE1, GDF15, GH1, GHRHR, GLIPR1, GOLPH3, GORASP1, GPC5, GPR42, GPX1, GUCY2C, HAS1, HDAC1, HDAC3, HERC5, HGF, HK1,
HLA-A, HMOX1, HNRNPA1, HNRNPA1P10, HOTAIR, HOXB13, HPN, HPSE, HRAS, HSF1, HSP90B1, HSPA5, HSPA9, HSPB6, HTC2, IDH1, IDH2, IGF1R, IGF2BP3, IGFBP3, IL15, IL17A, IL17RB, IL1B, IL1RN,
IL6, INTS2, KCNH2, KDR, KIF22, KIF3C, KISS1, KIT, KLF6, KLF8, KLK13, KLK3, KLK6, KRAS, KRT19, KRT20, KRT5, LCN2, LCP1, LEP, LPAR2, LPCAT1, LTBP3, LZTS1, MACC1,
MAD1L1, MAGEA3, MAPK3, MAPK8, MCM2, MET, MGMT, MIB1, MIF, MIR100, MIR126, MIR130B, MIR145, MIR152, MIR155, MIR183, MIR196B, MIR19B1, MIR200C, MIR21, MIR210, MIR214, MIR221, MIR296, MIR29A,
MIR372, MIR429, MKI67, MLH1, MMP2, MMP7, MMP9, MRC1, MS4A1, MSH2, MSH6, MT-CO2, MTG1, MTOR, MXD1, MXI1, MYC, MYCL, MYD88, MYOF, NACC1, NANOG, NCAPD3, NCOR2, NDRG2,
NEAT1, NES, NFE2L2, NFKB1, NKX2-1, NME1, NOVA1, NPM1, NUMB, OBP2A, ODC1, OGG1, PARP1, PCLAF, PDGFRA, PDLIM7, PEG10, PER3, PI4KA, PIGU, PIK3CA, PIK3CB, PIK3CD, PIK3CG, PKM,
PLAG1, PLS3, POLD1, POU5F1, PPP3CC, PRB3, PRDM2, PRL, PRLR, PROM1, PROX1, PSD4, PSEN2, PSG2, PTCH1, PTEN, PTGS2, PTH, PTHLH, PTP4A3, PTPN12, PTPN3, PTTG1IP, RABGEF1, RALBP1,
RASSF1, RASSF10, RASSF6, REG1A, REG3A, RELA, RIMS2, RIN1, RMC1, ROS1, S100A10, S100A2, S100A4, SAI1, SALL4, SATB2, SCD, SCN1A, SELE, SERPINA3, SERPINA5, SHOX2, SLC22A17, SLC67A1, SLC6A10P,
SMR3B, SNAI1, SNAI2, SOCS2, SOCS6, SPP1, SPSB1, SSR1, SSTR4, STAT3, STMN1, SYK, SYT1, TAC1, TAS2R13, TAS2R64P, TERT, TFF1, TFG, TG, TGM2, THBS1, TIMP3, TKTL1, TMEM98,
TNF, TNFRSF10C, TNFRSF10D, TNFSF10, TP53, TRIB3, TTF1, TYMS, UBE3C, UCHL5, UPK2, URGCP, VCP, VEGFA, VEGFC, WNK1, XAF1, XRCC5, XRCC6, ZEB1, ZNF395
